GO term: tRNA 4-thiouridine biosynthesis
Species: Escherichia coli K-12
Database: Gene Ontology annotations
Description: The processes whereby a uridine residue in a tRNA is converted to 4-thiouridine. Typically 4-thiouridine is found at position 8, in many transfer RNAs.
Identifier: GO:0002937
Parent terms: is a tRNA thio-modification
Aspect: biological process
Evidence codes: EXP inferred from experiment; IBA biological aspect of ancestor; IMP mutant phenotype

Genes annotated directly (2):
- iscS (cysteine desulfurase IscS): acts upstream of or within, IMP PMID:10781607
- thiI (tRNA uridine 4-sulfurtransferase): involved in, IMP PMID:7007049; EXP PMID:9592144; IBA
